Organism: Xenopus laevis
Source: Gene Ontology annotations
Aspect: biological process
Evidence codes: IEA electronic annotation; IMP mutant phenotype; IPI physical interaction

Genes annotated directly (3):
- prmt1.S (protein arginine methyltransferase 1 S homeolog): acts upstream of or within, IMP PMID:19047371
- celsr2.L (cadherin EGF LAG seven-pass G-type receptor 2 L homeolog): acts upstream of or within, IEA
- prmt1.L (protein arginine methyltransferase 1 L homeolog): involved in, IPI PMID:19047371

GO term: metamorphosis
A biological process in which an animal physically develops after birth or hatching, involving a conspicuous and relatively abrupt change in the animal's form or structure. Examples include the change from tadpole to frog, and the change from larva to adult. An example of this is found in Drosophila melanogaster.
Identifier: GO:0007552
Parent terms: is a multicellular organism development; is a animal gross anatomical part developmental process
